Organism: Rattus norvegicus
Source: Reactome, Enrichment Map gene sets
Note: members projected from human orthologs

Genes (1):
Npc1l1

Pathway: Intestinal lipid absorption
Identifier: 10185223
